iModulon: crp KO-2 iModulon
Species: Escherichia coli K-12 MG1655
Database: iModulonDB, dataset precise1k
Function: crp KO and associated glycerol-3-phosphate (GlpR) regulatory changes
Category: Uncharacterized
Method: independent component analysis of an RNA expression compendium
Expression variance explained: 0.06%

Member genes:
- glpA (b2241): anaerobic glycerol-3-phosphate dehydrogenase subunit A [Energy production and conversion]
- glpB (b2242): anaerobic glycerol-3-phosphate dehydrogenase subunit B [Energy production and conversion]
- glpC (b2243): anaerobic glycerol-3-phosphate dehydrogenase subunit C [Energy production and conversion]
- crp (b3357): DNA-binding transcriptional dual regulator CRP [Transcription]
- glpK (b3926): glycerol kinase [Nucleotide transport and metabolism]
- glpF (b3927): glycerol facilitator [Carbohydrate transport and metabolism]
